# regulation of SNARE complex assembly

Organism: Rattus norvegicus
Source: Gene Ontology annotations
Aspect: biological process
Evidence codes: IDA direct assay; IEA electronic annotation; ISO sequence orthology

Any process that modulates the frequency, rate or extent of assembly of the SNARE complex. The SNARE complex is a protein complex involved in membrane fusion; a stable ternary complex consisting of a four-helix bundle, usually formed from one R-SNARE and three Q-SNAREs with an ionic layer sandwiched between hydrophobic layers.

Genes annotated directly (3):
- Lrrk2 (leucine-rich repeat kinase 2): involved in, IEA; ISO
- Septin8 (septin 8): involved in, IDA PMID:19196426
- Stxbp6 (syntaxin binding protein 6): involved in, IEA

Further genes annotated to more specific terms (5):
Ankrd27, Prrt2, Snca, Stxbp1, Trim9

Identifier: GO:0035542
Parent terms: is a regulation of protein-containing complex assembly
Regulates: regulates SNARE complex assembly
Child terms with annotated genes: positive regulation of SNARE complex assembly (1); negative regulation of SNARE complex assembly (4)
